# ectopic cell

Organism: Caenorhabditis elegans
Source: WormBase phenotype annotations

Animals exhibit one or more cells of a particular type in locations not normally found in controls.

Genes whose perturbation gives this phenotype (1):
- lin-48 (Transcription factor ovo-like homolog lin-48): (allele) WBPaper00003719

Further genes annotated to more specific terms (18):
- cbp-1 (Protein cbp-1)
- cnk-1 (Connector enhancer of kinase suppressor of ras)
- cnt-2 (Arf-GAP with ANK repeat and PH domain-containing protein cnt-2)
- egl-5 (Homeobox protein egl-5)
- gld-1 (Female germline-specific tumor suppressor gld-1)
- grp-1 (GTP exchange factor for ARFs 1)
- gsk-3 (Glycogen synthase kinase-3)
- lin-22 (Helix-loop-helix protein lin-22)
- lin-41 (Protein lin-41)
- lit-1 (Serine/threonine kinase NLK)
- mex-3 (Growth-regulating factor;K Homology domain-containing protein)
- mom-4 (Mitogen-activated protein kinase kinase kinase mom-4)
- mom-5 (Protein mom-5)
- pop-1 (Protein pop-1)
- R10E11.13 (ncRNA)
- rax-2
- ref-1 (Regulator of fusion ref-1)
- wrm-1 (Armadillo repeat-containing protein wrm-1)

Identifier: WBPhenotype:0002493
Parent terms: is a cell development variant; is a cell phenotype
Child terms with annotated genes: extra and ectopic cell (9); ectopic body wall muscle (1); ectopic endoderm (2); ectopic hypodermis (3); ectopic neuron (4); ectopic pharyngeal muscle (1)
